ADP-ribose diphosphatase activity
Xenopus laevis, Gene Ontology annotations

Catalysis of the reaction: ADP-ribose + H2O = AMP + D-ribose 5-phosphate.

Identifier: GO:0047631
Synonyms: adenosine diphosphoribose pyrophosphatase activity; ADPR-PPase activity
Parent terms: is a pyrophosphatase activity
Aspect: molecular function
Evidence codes: IEA electronic annotation

Genes annotated directly: enables, IEA (5):
- adprm.2.L (manganese-dependent ADP-ribose/CDP-alcohol diphosphatase gene2 L homeolog)
- nudt9.L (nudix hydrolase 9 L homeolog)
- nudt5.S (nudix hydrolase 5 S homeolog)
- adprm.L (ADP-ribose/CDP-alcohol diphosphatase, manganese-dependent L homeolog)
- nudt5.L (nudix hydrolase 5 L homeolog)
